FOXP2 (Homo sapiens): relations recorded in MSigDB transcription factor motif sets

FOXP2 has its expression controlled by ALX1; AR; ATP12A; CDC5L; CEBPA; CEBPB; CEBPD; CEBPG; DBP; EGR1; EN1; FOXA1; FOXA2; FOXC1; FOXD1; FOXF2; FOXI1; FOXJ1; FOXJ2; FOXM1; FOXN1; FOXO1; FOXO3; FOXO4; FOXQ1.
FOXP2 has its expression controlled by GATA1; GATA4; GFI1; GTF2A1; GTF2A2; HNF1A; HNF4A; HOXA4; HSF1; IL10; IRF7; LEF1; LMO2; MAF; MAFG; MECOM; MEF2A; MEIS1; MSX1; MYB; MYOD1; MYOG; NF1; NFE2L1; NKX2-1.
FOXP2 has its expression controlled by NR1H3; PAX2; PAX4; PITX2; POU1F1; POU2F1; POU3F2; POU6F1; PTF1A; RXRB; SOX5; SOX9; SREBF1; SRF; SRY; TAL1; TCF3; TCF4; TEAD1; TFCP2; TGIF1; TRAF4; VSX1; YY1; ZBTB18.
FOXP2 has its expression controlled by ZEB1; ZNF384.